formaldehyde oxidation II (glutathione-dependent)
Mus musculus, MouseCyc, ConsensusPathDB

Genes (2):
- Esd (esterase D/formylglutathione hydrolase)
- Adh5 (alcohol dehydrogenase 5 (class III), chi polypeptide)
